dATP catabolic process
Pseudomonas aeruginosa PAO1, Gene Ontology annotations

The chemical reactions and pathways resulting in the breakdown of dATP, deoxyadenosine triphosphate (2'-deoxyadenosine 5'-triphosphate).

Identifier: GO:0046061
Synonyms: dATP breakdown; dATP catabolism; dATP degradation
Parent terms: is a purine deoxyribonucleotide catabolic process; is a deoxyribonucleoside triphosphate catabolic process; is a purine deoxyribonucleoside triphosphate catabolic process; is a dATP metabolic process
Aspect: biological process
Evidence codes: IBA biological aspect of ancestor

Genes annotated directly (1):
- PA0935 (nucleoside triphosphate pyrophosphohydrolase): involved in, IBA
